# RP11-548M13.1

Organism: Homo sapiens
Source: miEAA, NPInter mature

microRNAs (1):
hsa-miR-106a-3p
